Gene set: trunk vasculature
Species: Danio rerio
Database: FishEnrichr library Phenotype GeneRIF Predicted zscore
Set type: genes predicted for the term from their co-expression with genes already linked to it

Genes (102):
- ackr3b (atypical chemokine receptor 3b)
- acvrl1 (activin A receptor like type 1)
- add3a (adducin 3 (gamma) a)
- adgra2 (adhesion G protein-coupled receptor A2)
- ahr2 (aryl hydrocarbon receptor 2)
- aldh1a2 (aldehyde dehydrogenase 1 family, member A2)
- amotl2a (angiomotin like 2a)
- angptl1a (angiopoietin like 1a)
- angptl2b (angiopoietin like 2b)
- aqp1a.1 (aquaporin 1 (Colton blood group) a, tandem duplicate 1)
- aqp8a.1 (aquaporin 8a, tandem duplicate 1)
- bmp10 (bone morphogenetic protein 10)
- cav1 (caveolin 1)
- cavin1b (caveolae associated protein 1b)
- ccdc80 (coiled-coil domain containing 80)
- cd2ap (CD2 associated protein)
- cdh5 (cadherin 5)
- cldn5a (claudin 5a)
- cnn2 (calponin 2)
- creb3l2 (cAMP responsive element binding protein 3 like 2)
- crip2 (cysteine rich protein 2)
- cxcl18b (chemokine (C-X-C motif) ligand 18b)
- dlc (deltaC)
- dll4 (delta like canonical Notch ligand 4)
- dpt (dermatopontin)
- dusp6 (dual specificity phosphatase 6)
- dysf (dysferlin, limb girdle muscular dystrophy 2B (autosomal recessive))
- ednraa (endothelin receptor type Aa)
- egfl7 (EGF like domain multiple 7)
- ehd1b (EH domain containing 1b)
- epas1b (endothelial PAS domain protein 1b)
- ephb4b (eph receptor B4b)
- erbb2 (erb-b2 receptor tyrosine kinase 2)
- esama (endothelial cell adhesion molecule a)
- flncb (filamin C, gamma b (actin binding protein 280))
- flt1 (fms related receptor tyrosine kinase 1)
- flt4 (fms related receptor tyrosine kinase 4)
- fn1a (fibronectin 1a)
- fn1b (fibronectin 1b)
- fosl2 (FOS like 2, AP-1 transcription factor subunit)
- foxc1b (forkhead box C1b)
- frem1b (Fras1 related extracellular matrix 1b)
- gas6 (growth arrest specific 6)
- gna12a (G protein subunit alpha 12a)
- heg1 (heart development protein with EGF like domains 1)
- hspa12b (heat shock protein family A (Hsp70) member 12B)
- igf2b (insulin like growth factor 2b)
- il6st (interleukin 6 cytokine family signal transduce)
- itga5 (integrin subunit alpha 5)
- itgav (integrin subunit alpha V)
- itgb1a (integrin subunit beta 1a)
- jam3b (junctional adhesion molecule 3b)
- jdp2b (Jun dimerization protein 2b)
- kank2 (KN motif and ankyrin repeat domains 2)
- kdm6ba (lysine demethylase 6Ba)
- kdr (kinase insert domain receptor (a type III receptor tyrosine kinase))
- kdrl (kinase insert domain receptor like)
- klf6a (KLF transcription factor 6a)
- krt8 (keratin 8)
- lama5 (laminin subunit alpha 5)
- ltbp3 (latent transforming growth factor beta binding protein 3)
- macf1a (microtubule actin crosslinking factor 1a)
- mcamb (melanoma cell adhesion molecule b)
- mmp14a (matrix metallopeptidase 14a (membrane-inserted))
- mmp14b (matrix metallopeptidase 14b (membrane-inserted))
- mmp15b (matrix metallopeptidase 15b)
- mmp2 (matrix metallopeptidase 2)
- msna (moesin a)
- mvp (major vault protein)
- myh10 (myosin, heavy chain 10, non-muscle)
- myo18ab (myosin XVIIIA b)
- myo1cb (myosin Ic, paralog b)
- notch1b (notch receptor 1b)
- notch2 (notch receptor 2)
- pard6gb (par-6 family cell polarity regulator gamma b)
- pdgfrb (platelet-derived growth factor receptor, beta polypeptide)
- piezo1 (piezo type mechanosensitive ion channel component 1 (Er blood group))
- plod1a (procollagen-lysine, 2-oxoglutarate 5-dioxygenase 1a)
- plxnb2a.1 (plexin b2a, tandem duplicate 1)
- ppp2r3a (protein phosphatase 2, regulatory subunit B'', alpha)
- prdm5 (PR domain containing 5)
- rhoua (ras homolog family member Ua)
- rock2a (rho-associated, coiled-coil containing protein kinase 2a)
- sele (selectin E)
- socs3a (suppressor of cytokine signaling 3a)
- sox18 (SRY-box transcription factor 18)
- sox7 (SRY-box transcription factor 7)
- spry4 (sprouty homolog 4 (Drosophila))
- stab2 (stabilin 2)
- tek (TEK tyrosine kinase, endothelial)
- tgfb3 (transforming growth factor, beta 3)
- tie1 (tyrosine kinase with immunoglobulin-like and EGF-like domains 1)
- timp2a (TIMP metallopeptidase inhibitor 2a)
- tmem88a (transmembrane protein 88 a)
- trpv4 (transient receptor potential cation channel, subfamily V, member 4)
- urp1 (urotensin-related peptide 1)
- vclb (vinculin b)
- vgll4b (vestigial-like family member 4b)
- wls (Wnt ligand secretion mediator)
- wt1b (WT1 transcription factor b)
- yap1 (Yes1 associated transcriptional regulator)
- zeb1b (zinc finger E-box binding homeobox 1b)
